Vaccinia virus WR: curated Gene Ontology annotations
Source: UniProt-GOA
Evidence codes: EXP inferred from experiment; IC inferred by curator; IDA direct assay; IMP mutant phenotype; IPI physical interaction; ISS sequence or structural similarity; NAS non-traceable author statement

cytoplasm (cellular component, GO:0005737)
- OPG106 (Dual specificity protein phosphatase OPG106): is active in, IC PMID:11238845
- OPG200 (Protein OPG200): is active in, IC PMID:29748387
- OPG035 (Protein OPG035): is active in, IC PMID:31644906
- OPG065 (RNA-binding protein OPG065): is active in, IC PMID:24257616; is active in, IC PMID:34192517
- VACWR034 (Protein K3): is active in, IC PMID:33444388

extracellular region (cellular component, GO:0005576)
- OPG022 (Interleukin-18-binding protein): is active in, IDA PMID:10769064
- OPG019 (Pro-Viral epidermal growth factor): located in, EXP PMID:3339713
- OPG193 (Soluble interferon gamma receptor OPG193): is active in, IDA PMID:12124459
- OPG038 (Early protein OPG038): located in, EXP PMID:30918073
- OPG204 (Soluble interferon alpha/beta receptor OPG204): is active in, IDA PMID:11070021

extrinsic component of cytoplasmic side of plasma membrane (cellular component, GO:0031234)
- OPG176 (Protein OPG176): is active in, IC PMID:22593572

host cell Golgi apparatus (cellular component, GO:0044177)
- OPG162 (Protein OPG162): located in, EXP PMID:23255618

host cell cytoplasm (cellular component, GO:0030430)
- OPG188 (Poxin): is active in, IC PMID:30728498
- OPG112 (Late protein OPG112): located in, EXP PMID:19553304
- OPG067 (Protein OPG067): located in, EXP PMID:37217469; located in, EXP PMID:10854161
- OPG175 (Cu-Zn superoxide dismutase-like protein OPG175): located in, EXP PMID:11435582
- OPG091 (Protein OPG091): located in, EXP PMID:18281072
- OPG146 (Protein OPG146): located in, IDA PMID:23885084
- OPG187 (B1 kinase): located in, EXP PMID:1448924
- KBTB1 (Kelch repeat and BTB domain-containing protein A55): is active in, IC PMID:30814284
- OPG039 (Interferon antagonist OPG040): located in, IDA PMID:27503790
- VACWR178 (Protein A52): is active in, IC PMID:17878161
- OPG117 (Uncoating factor OPG117): located in, EXP PMID:24439902
- OPG037 (Inhibitor of Apoptosis OPG037): located in, EXP PMID:28904196
- OPG029 (IFN signaling evasion protein OPG029): is active in, IDA PMID:21931631; located in, IDA PMID:27907166; located in, IDA PMID:21931555
- OPG044 (Protein K7): located in, EXP PMID:23580427
- OPG132 (Virion morphogenesis protein OPG132): located in, EXP PMID:22398288; located in, EXP PMID:28275183
- OPG079 (Protein OPG079): located in, IDA PMID:22438556; located in, IDA PMID:9525612; located in, EXP PMID:37607234
- OPG031 (Protein C4): located in, IDA PMID:22791606
- OPG045 (Apoptosis regulator OPG045): located in, EXP PMID:16439990
- OPG173 (Protein OPG173): located in, IDA PMID:26334635
- OPG062 (Phosphoprotein OPG062): is active in, IDA PMID:30078703
- VACWR175 (Protein A49R): is active in, IC PMID:30819886; located in, EXP PMID:23468625
- OPG180 (DNA ligase): located in, EXP PMID:18417590
- OPG110 (Late transcription elongation factor OPG110): located in, IDA PMID:25855734

host cell endoplasmic reticulum (cellular component, GO:0044165)
- OPG038: located in, EXP PMID:18190944
- OPG192 (Protein OPG192): located in, EXP PMID:10648184

host cell endoplasmic reticulum membrane (cellular component, GO:0044167)
- OPG107 (Protein OPG107): located in, EXP PMID:18417576
- OPG057 (Envelope phospholipase OPG057): located in, IDA PMID:12706074
- OPG096 (Protein OPG096): located in, EXP PMID:24027302

host cell endoplasmic reticulum-Golgi intermediate compartment (cellular component, GO:0044172)
- OPG054 (Serine/threonine-protein kinase 2): located in, EXP PMID:15681420

host cell endoplasmic reticulum-Golgi intermediate compartment membrane (cellular component, GO:0044173)
- OPG130 (39kDa core protein OPG130): located in, EXP PMID:11799179

host cell membrane (cellular component, GO:0033644)
- OPG019: located in, EXP PMID:3339713
- OPG059 (Protein OPG059): located in, EXP PMID:18684811

host cell mitochondrial outer membrane (cellular component, GO:0044193)
- OPG045: located in, EXP PMID:16439990

host cell mitochondrion (cellular component, GO:0033650)
- OPG045: located in, IDA PMID:16439990
- OPG122 (mRNA-decapping protein OPG122): located in, EXP PMID:35435699

host cell nucleus (cellular component, GO:0042025)
- OPG067: located in, EXP PMID:37217469
- OPG146: located in, IDA PMID:23885084
- OPG039: located in, IDA PMID:27503790
- OPG029: located in, IDA PMID:27907166; located in, IDA PMID:21931555
- OPG036 (Protein OPG036): located in, IDA PMID:23761407
- OPG198 (Pseudokinase OPG198): located in, EXP PMID:30768651
- OPG058 (Protein OPG058): is active in, IC PMID:34949827
- OPG031: located in, IDA PMID:22791606
- VACWR175: located in, EXP PMID:23468625

host cell plasma membrane (cellular component, GO:0020002)
- OPG049 (Protein OPG049): located in, EXP PMID:24889234
- OPG164 (Protein OPG164): located in, IDA PMID:27670116; located in, EXP PMID:28631604

mitochondrion (cellular component, GO:0005739)
- OPG045: is active in, IDA PMID:16439990

nucleus (cellular component, GO:0005634)
- OPG029: is active in, IC PMID:31127039

viral membrane (cellular component, GO:0036338)
- OPG057: located in, IDA PMID:12706074

virion component (cellular component, GO:0044423)
- OPG146: located in, IDA PMID:23761407; located in, IDA PMID:23885081
- OPG109 (RNA polymerase-associated transcription-specificity factor RAP94): located in, IDA PMID:1527841

virion membrane (cellular component, GO:0055036)
- OPG190 (Protein OPG190): located in, EXP PMID:1585649; located in, EXP PMID:22238237
- OPG162: located in, EXP PMID:23255618
- OPG059: located in, EXP PMID:18684811

DNA replication, synthesis of primer (biological process, GO:0006269)
- OPG117: involved in, IDA PMID:18000036

DNA-templated viral transcription (biological process, GO:0039695)
- OPG134 (Intermediate transcription factor 3 small subunit): involved in, IDA PMID:10077573
- OPG127 (Viral late gene transcription factor 3): involved in, IDA PMID:2344616
- OPG103 (DNA-directed RNA polymerase 22 kDa subunit): involved in, NAS PMID:3517852
- OPG066 (DNA-directed RNA polymerase 30 kDa polypeptide): involved in, IDA PMID:8188710
- OPG126 (Viral late gene transcription factor 2): involved in, IDA PMID:2344616
- OPG093 (Late transcription factor 1): involved in, IDA PMID:2344616
- OPG150 (Intermediate transcription factor 3 large subunit): involved in, IDA PMID:10077573
- OPG109: involved in, IDA PMID:1527841
- OPG105 (DNA-directed RNA polymerase 147 kDa polypeptide): involved in, NAS PMID:3517852

actin-dependent intracellular transport of virus (biological process, GO:0075520)
- OPG164: involved in, IDA PMID:27670116; involved in, IDA PMID:9581774

adhesion of symbiont to host via host extracellular matrix (biological process, GO:0141018)
- OPG153 (Envelop protein OPG153): involved in, EXP PMID:17166913

microtubule-dependent intracellular transport of viral material towards cell periphery (biological process, GO:0039701)
- OPG056 (Protein OPG056): involved in, IDA PMID:25760349
- OPG064 (Protein OPG064): involved in, IDA PMID:25760349

negative regulation of interleukin-1 production (biological process, GO:0032692)
- OPG045: involved in, IDA PMID:23603272

obsolete symbiont-mediated suppression of host TRAF-mediated signal transduction (biological process, GO:0039527)
- OPG044: involved in, EXP PMID:18636090

symbiont-mediated cell-to-cell migration in host (biological process, GO:0106259)
- OPG164: involved in, EXP PMID:19262673

symbiont-mediated evasion of host immune response (biological process, GO:0042783)
- OPG065: involved in, IDA PMID:34192517

symbiont-mediated suppression of host ISG15-protein conjugation (biological process, GO:0039579)
- OPG065: involved in, IDA PMID:24257616

symbiont-mediated suppression of host NF-kappaB cascade (biological process, GO:0085034)
- KBTB1: involved in, IDA PMID:30814284
- OPG200: involved in, IDA PMID:29748387
- OPG039: involved in, IDA PMID:27503790
- VACWR178: involved in, IDA PMID:17878161
- OPG058: involved in, IDA PMID:34949827
- OPG031: involved in, IDA PMID:22791606
- VACWR175: involved in, IDA PMID:30819886

symbiont-mediated suppression of host PKR/eIFalpha signaling (biological process, GO:0039580)
- OPG065: involved in, IDA PMID:25740987
- VACWR034: involved in, IDA PMID:33444388

symbiont-mediated suppression of host T-cell mediated immune response (biological process, GO:0052085)
- OPG038: involved in, IDA PMID:30918073

symbiont-mediated suppression of host adaptive immune response (biological process, GO:0039504)
- OPG173: involved in, IDA PMID:26334635

symbiont-mediated suppression of host apoptosis (biological process, GO:0033668)
- OPG065: involved in, IDA PMID:34192517; involved in, IDA PMID:25740987
- OPG045: involved in, IDA PMID:23603272; involved in, IDA PMID:16439990

symbiont-mediated suppression of host cytoplasmic pattern recognition receptor signaling pathway via inhibition of IRF3 activity (biological process, GO:0039548)
- OPG036: involved in, IDA PMID:23761407
- OPG044: involved in, IDA PMID:18636090

symbiont-mediated suppression of host cytoplasmic pattern recognition receptor signaling pathway via inhibition of TBK1 activity (biological process, GO:0039723)
- OPG029: involved in, IDA PMID:21931555

symbiont-mediated suppression of host innate immune response (biological process, GO:0052170)
- OPG188: involved in, IMP PMID:30728498
- OPG193: involved in, IDA PMID:12124459
- OPG035: involved in, IDA PMID:31644906
- OPG062: involved in, IDA PMID:30078703

symbiont-mediated suppression of host toll-like receptor signaling pathway (biological process, GO:0039722)
- OPG176: involved in, IDA PMID:22593572

symbiont-mediated suppression of host translation (biological process, GO:0039604)
- OPG173: involved in, IDA PMID:26334635

symbiont-mediated suppression of host type I interferon-mediated signaling pathway (biological process, GO:0039502)
- OPG106: involved in, IDA PMID:11238845
- OPG035: involved in, IDA PMID:29444943
- OPG029: involved in, IDA PMID:21931555; involved in, IDA PMID:31127039; involved in, IDA PMID:27907166
- OPG065: involved in, IDA PMID:29073079; involved in, IDA PMID:25740987; involved in, IMP PMID:22419806
- OPG204: involved in, IDA PMID:11070021
- OPG062: involved in, IDA PMID:30078703

viral DNA genome replication (biological process, GO:0039693)
- OPG071 (DNA polymerase): involved in, IDA PMID:7950389; involved in, IDA PMID:16326701
- OPG117: involved in, IDA PMID:18000036
- OPG079: involved in, IDA PMID:22438556
- OPG110: involved in, IDA PMID:20206959; involved in, IDA PMID:25855734

viral budding from Golgi membrane (biological process, GO:0046760)
- OPG057: involved in, IDA PMID:12097590

viral budding via host ESCRT complex (biological process, GO:0039702)
- OPG057: involved in, IDA PMID:12097590

viral release from host cell (biological process, GO:0019076)
- OPG164: involved in, IDA PMID:27670116

viral transcription (biological process, GO:0019083)
- OPG146: involved in, IDA PMID:23885084
- OPG110: involved in, IDA PMID:20206959

virion assembly (biological process, GO:0019068)
- OPG146: involved in, IDA PMID:23885081
- OPG187: involved in, IDA PMID:26223647
- OPG068 (Protein OPG068): involved in, IDA PMID:25863879

2',3'-cyclic GMP-AMP binding (molecular function, GO:0061507)
- OPG188: enables, IMP PMID:30728498

3'-5' exonuclease activity (molecular function, GO:0008408)
- OPG071: enables, IDA PMID:7950389

5'-3' RNA polymerase activity (molecular function, GO:0034062)
- OPG105: enables, ISS

D-type glycerophospholipase activity (molecular function, GO:0004630)
- OPG057: enables, EXP PMID:9405398

DNA binding (molecular function, GO:0003677)
- OPG118 (Early transcription factor 70 kDa subunit): enables, IDA PMID:1869572

DNA-directed DNA polymerase activity (molecular function, GO:0003887)
- OPG071: enables, IDA PMID:7950389

DNA-directed RNA polymerase activity (molecular function, GO:0003899)
- OPG117: enables, IDA PMID:18000036

RNA binding (molecular function, GO:0003723)
- OPG065: enables, IDA (part of symbiont-mediated evasion of host immune response; occurs in cytoplasm; directly negatively regulates RNA binding) PMID:34192517

dTMP kinase activity (molecular function, GO:0004798)
- OPG178 (Thymidylate kinase): enables, EXP PMID:16336263

dUTP diphosphatase activity (molecular function, GO:0004170)
- OPG046 (Deoxyuridine 5'-triphosphate nucleotidohydrolase): enables, EXP PMID:8798559

double-stranded RNA binding (molecular function, GO:0003725)
- OPG065: enables, IDA PMID:34192517; enables, IDA PMID:25740987

identical protein binding (molecular function, GO:0042802)
- OPG126: enables, IPI with UniProtKB:P07610 PMID:15518812
- OPG093: enables, IPI with UniProtKB:P68613 PMID:10781095; enables, IPI with UniProtKB:P68613 PMID:15518812
- OPG035: enables, IPI with UniProtKB:P17361 PMID:17123957; enables, IPI with UniProtKB:P17361 PMID:17485524
- OPG125 (Scaffold protein OPG125): enables, IPI with UniProtKB:P68440 PMID:21742267

inorganic triphosphate phosphatase activity (molecular function, GO:0050355)
- OPG113 (mRNA-capping enzyme catalytic subunit): enables, IMP PMID:12726733

mRNA 5'-cap (guanine-N7-)-methyltransferase activity (molecular function, GO:0004482)
- OPG113: enables, IMP PMID:18256245

mRNA 5'-triphosphate monophosphatase activity (molecular function, GO:0140818)
- OPG113: enables, EXP PMID:12726733; enables, EXP PMID:8709242

molecular adaptor activity (molecular function, GO:0060090)
- OPG035: enables, IDA (part of symbiont-mediated suppression of host innate immune response; occurs in cytoplasm; has input UniProtKB:O14879; has input UniProtKB:P09913; has input UniProtKB:P09914) PMID:31644906

molecular sequestering activity (molecular function, GO:0140313)
- OPG200: enables, IDA (part of symbiont-mediated suppression of host NF-kappaB cascade; occurs in cytoplasm; has input UniProtKB:O14920; directly negatively regulates IkappaB kinase activity) PMID:29748387
- OPG062: enables, IDA (part of symbiont-mediated suppression of host type I interferon-mediated signaling pathway; occurs in host cell cytoplasm; has input UniProtKB:Q6R327; has input UniProtKB:Q8N122; directly positively regulates protein serine/threonine kinase activator activity) PMID:30078703

nuclease activity (molecular function, GO:0004518)
- OPG188: enables, IMP PMID:30728498

phosphatase activity (molecular function, GO:0016791)
- OPG106: enables, IDA (part of symbiont-mediated suppression of host type I interferon-mediated signaling pathway; occurs in cytoplasm; has input UniProtKB:P42224; directly negatively regulates DNA-binding transcription factor activity) PMID:11238845

protein binding (molecular function, GO:0005515)
- OPG124 (mRNA-capping enzyme regulatory subunit OPG124): enables, IPI with UniProtKB:P04298 PMID:24607143
- OPG155 (Envelope protein OPG155): enables, IPI with UniProtKB:P08583 PMID:15795260
- OPG071: enables, IPI with UniProtKB:Q49PH7 PMID:11711620
- OPG126: enables, IPI with UniProtKB:P68613 PMID:10781095; enables, IPI with UniProtKB:P68613 PMID:15518812
- OPG107: enables, IPI with UniProtKB:P68633 PMID:15795260
- OPG057: enables, IPI with UniProtKB:P68617 PMID:16912323
- OPG106: enables, IPI with UniProtKB:P42224 PMID:11238845
- OPG200: enables, IPI with UniProtKB:O14920 PMID:18266467; enables, IPI with UniProtKB:O15111 PMID:18266467; enables, IPI with UniProtKB:O88522 PMID:18266467
- VACWR178: enables, IPI with UniProtKB:Q9Y4K3 PMID:15998638
- OPG164: enables, IPI with UniProtKB:P68617 PMID:12634370; enables, IPI with UniProtKB:P37285 PMID:14963148; enables, IPI with UniProtKB:P68617 PMID:14963148
- OPG029: enables, IPI with UniProtKB:A7MCY6 PMID:21931555; enables, IPI with UniProtKB:Q92844 PMID:21931555; enables, IPI with UniProtKB:Q9H6S1 PMID:21931555
- OPG161 (Protein OPG161): enables, IPI with UniProtKB:P68619 PMID:12634370; enables, IPI with UniProtKB:P68619 PMID:14963148; enables, IPI with UniProtKB:P04021 PMID:16912323
- OPG044: enables, IPI with UniProtKB:O00571 PMID:19913487; enables, IPI with UniProtKB:O00571 PMID:22810585
- OPG093: enables, IPI with UniProtKB:P07610 PMID:10781095; enables, IPI with UniProtKB:P07242 PMID:15518812; enables, IPI with UniProtKB:P07610 PMID:15518812
- OPG113: enables, IPI with UniProtKB:P04318 PMID:24607143
- OPG035: enables, IPI with UniProtKB:P55957 PMID:17123957; enables, IPI with UniProtKB:Q07812 PMID:17123957; enables, IPI with UniProtKB:P55957 PMID:17485524
- OPG045: enables, IPI with UniProtKB:Q16611 PMID:16439990
- OPG110: enables, IPI with UniProtKB:P68456 PMID:10781095; enables, IPI with UniProtKB:P68318 PMID:15518812; enables, IPI with UniProtKB:P68613 PMID:15518812
- OPG087 (Late transcription elongation factor OPG087): enables, IPI with UniProtKB:P07242 PMID:10781095; enables, IPI with UniProtKB:P07242 PMID:9636370

protein kinase activity (molecular function, GO:0004672)
- OPG187: enables, IDA PMID:18005698

protein sequestering activity (molecular function, GO:0140311)
- OPG038: enables, IDA (part of symbiont-mediated suppression of host T-cell mediated immune response; occurs in extracellular region; has input UniProtKB:P33681; has input UniProtKB:P42081; directly positively regulates receptor ligand activity) PMID:30918073
- VACWR178: enables, IDA (part of symbiont-mediated suppression of host NF-kappaB cascade; occurs in host cell cytoplasm; has input UniProtKB:O43187; directly negatively regulates molecular adaptor activity) PMID:17878161
- OPG029: enables, IDA (part of symbiont-mediated suppression of host type I interferon-mediated signaling pathway; has input UniProtKB:Q92844; directly negatively regulates molecular adaptor activity) PMID:21931555; enables, IDA (part of symbiont-mediated suppression of host type I interferon-mediated signaling pathway; occurs in nucleus; directly negatively regulates DNA-binding transcription factor activity) PMID:31127039
- OPG065: enables, IDA (part of symbiont-mediated suppression of host ISG15-protein conjugation; occurs in cytoplasm; has input UniProtKB:P05161; directly negatively regulates protein tag activity) PMID:24257616
- OPG176: enables, IDA (part of symbiont-mediated suppression of host toll-like receptor signaling pathway; occurs in extrinsic component of cytoplasmic side of plasma membrane; has input UniProtKB:P58753; directly negatively regulates molecular adaptor activity) PMID:22593572
- OPG044: enables, IDA (part of symbiont-mediated suppression of host cytoplasmic pattern recognition receptor signaling pathway via inhibition of IRF3 activity; has input UniProtKB:O00571; directly negatively regulates signaling adaptor activity) PMID:18636090
- OPG058: enables, IDA (part of symbiont-mediated suppression of host NF-kappaB cascade; occurs in host cell nucleus; has input UniProtKB:Q92793; directly negatively regulates histone acetyltransferase activity) PMID:34949827
- OPG045: enables, IDA (part of symbiont-mediated suppression of host apoptosis; occurs in mitochondrion; has input UniProtKB:Q16611; directly negatively regulates porin activity) PMID:16439990
- VACWR175: enables, IDA (part of symbiont-mediated suppression of host NF-kappaB cascade; occurs in host cell cytoplasm; has input UniProtKB:Q9Y297; directly negatively regulates ubiquitin-like ligase-substrate adaptor activity) PMID:30819886
- VACWR034: enables, IDA (part of symbiont-mediated suppression of host PKR/eIFalpha signaling; occurs in cytoplasm; has input UniProtKB:P19525; directly negatively regulates protein kinase activity) PMID:33444388

protein serine kinase activity (molecular function, GO:0106310)
- OPG187: enables, EXP PMID:1602551

protein tyrosine phosphatase activity (molecular function, GO:0004725)
- OPG106: enables, EXP PMID:1848923

receptor decoy activity (molecular function, GO:0140319)
- OPG022: enables, IDA PMID:10769064
- OPG193: enables, IDA (part of symbiont-mediated suppression of host innate immune response; occurs in extracellular region; has input UniProtKB:P01579; directly negatively regulates cytokine activity) PMID:12124459
- OPG204: enables, IDA (has input UniProtKB:P01563; directly negatively regulates cytokine activity) PMID:7758109

ribonucleoside triphosphate phosphatase activity (molecular function, GO:0017111)
- OPG117: enables, IDA PMID:18000036
- OPG123 (Nucleoside triphosphatase I): enables, EXP PMID:22069335

ribonucleoside-diphosphate reductase activity, thioredoxin disulfide as acceptor (molecular function, GO:0004748)
- OPG048 (Ribonucleoside-diphosphate reductase small chain): enables, EXP PMID:3534300

single-stranded DNA binding (molecular function, GO:0003697)
- OPG079: enables, IDA PMID:22438556; enables, IDA PMID:9525612

thymidine kinase activity (molecular function, GO:0004797)
- OPG101 (Thymidine kinase): enables, ISS

ubiquitin-like ligase-substrate adaptor activity (molecular function, GO:1990756)
- KBTB1: enables, IDA (part of symbiont-mediated suppression of host NF-kappaB cascade; occurs in host cell cytoplasm; has input UniProtKB:P52292; directly negatively regulates nuclear import signal receptor activity) PMID:30814284

uracil DNA N-glycosylase activity (molecular function, GO:0004844)
- OPG116 (Uracil-DNA glycosylase): enables, EXP PMID:21572084
